Gene set: CEREBRAL GYRUS
Species: Homo sapiens
Database: Enrichr library TISSUES Experimental 2025
Set type: genes or proteins expressed in a tissue or cell type
Resource: https://tissues.jensenlab.org/Search

Genes (734):
BEX3, PRDX2, OAT, RPL8, MYCBP2, RAB3IL1, ATP6V1A, WASF1, EPB41L1, EEF1B2, RPL19, H3-5, VPS4A, HADHB, NRN1, UBL5, PKM, ATP6V1F, RING1, COX7A2, NDUFV1, TPI1, ATP6V1B2, RNF11, RPS24,
INO80B, PCNP, PSMB3, APP, TXNL1, EIF1B, A2M, SV2A, ATP1B3, PPP2CA, RNPS1, CKMT1B, PSMC1, ACTR1B, POMP, PFKM, CELF1, NRGN, INA, ITM2B, USP11, RUNDC3A, DIRAS2, CCDC85B, SCG5,
RPL28, ARHGAP21, DBNDD2, NCKAP1, ATP5F1B, STMN2, ALDOC, METTL9, SLC25A5, GKN1, CKMT1A, SEC11C, APOE, NUAK1, GPM6B, RPS16, PSMB6, KIAA0513, GJA1, ZBTB18, PAPSS1, PRG2, SNU13, MOAP1, CHN1,
PPP3CA, RPS6, PLEKHB1, SORL1, PCDH9, ENPP2, CWC22, HNRNPH2, DYNC1LI2, GPRC5B, TSPAN3, TMT1A, S100B, RASSF2, TRIM37, NDUFB11, XPNPEP3, RPS7, ROMO1, PI4KA, RPL37, POLR2L, MTPN, PRXL2B, ERH,
CXCL14, SLC6A8, SKP1, NMNAT2, WASF3, DYNLL1, NOMO1, PJVK, SRP14, GNG3, CNTNAP1, RETSAT, TOMM40, APMAP, APOD, ELAVL4, SERINC3, NAP1L1, TUBA1A, MRPL41, NDUFS5, RAB23, CUTA, GRID2, RUSC2,
ATP5MK, SERPINE2, CCDC92, RPL39, SEPTIN4, KMT5C, CKB, CLTC, GAS7, SARS1, CSTB, PPA1, GARS1, PINK1, GSTA4, SLC17A7, ATP1A3, R3HDM2, RAB6B, ADAR, ARV1, ATP5PF, NIBAN2, SH2B3, RNASE1,
PLEKHA7, SOD1, TTBK1, MXRA7, P4HTM, RBFOX2, EFHD2, DNM1, LONP1, CYP46A1, CYB5R3, NRCAM, NGRN, POLR3H, VOPP1, REC114, BEX2, SATB1, HPCAL1, MEA1, MYL12A, SDCBP, TMSB10, FUS, PRDX1,
CALM2, TRIR, HOPX, ANP32B, CRYAB, ZMYND11, HIGD1A, SARAF, FTH1, OVOL3, NSF, RPL32, WNT3A, MT3, PUM1, PEA15, NNAT, JTB, RPL10A, OFD1, PRAM1, CLU, EFR3A, TRIM2, QDPR,
SPOCK2, OLFM1, HSPD1, ATP6V0E2, LAMTOR1, SRSF1, PRKCB, RPS14, GOLT1A, GNB1, PFKP, EIF3L, YWHAZ, SCN1B, TAX1BP1, YWHAQ, HSPA8, CIRBP, TMSB4X, AFTPH, AHCYL1, TBCB, RPS23, RPL11, SYT4,
EIF3CL, LGALS1, RSF1, ZNF28, ARPC2, ETNPPL, RPL22, RPL35A, PCMT1, KIF5C, SNAP25, COX6C, REEP5, TLE5, RGCC, SRRM2, LASP1, CLIP3, SNX32, AGPAT1, WIPI2, RPL14, TCEAL2, HSP90AA1, ANK2,
RPL30, CD63, EIF4G2, CDK2AP1, ARL6IP1, NDUFB1, CLDND1, CHL1, OTUD6B, DUSP12, NELL2, SFTPA2, ATP5MF, CAMK2N1, ARL6IP4, QKI, WBP2, ARNT2, PFDN5, ATP5F1E, PSD3, PJA2, SCD, PPP2R1A, TF,
TERF2IP, EDF1, JUND, LANCL1, SLC12A5, ATP6V1D, RHOB, PGK1, CAP1, HCFC1R1, RPS4X, MLF2, TSPAN7, WDR45B, TRIM44, CABP1, RPL27, GFAP, VSNL1, ATP5PB, TOMM20, ISCU, NCOA4, BLCAP, COX6B1,
COX7B, EEF1A2, HTRA1, HYOU1, SEC62, B2M, ENSA, DYNC2I2, HERPUD1, GRIA2, THY1, AGXT, CLTA, PEBP1, CANX, MYH10, SLC1A3, RPL34, HNRNPA2B1, PP2D1, CALM3, WDR55, OCIAD1, MOBP, FBXW7,
DCTN3, SRSF5, DCTN2, DTX4, STMN4, PPP3CB, UQCRC1, UBA52, PRKAR1B, GHITM, HDAC1, RPL23, UQCRB, NOP53, ATP1B2, GABARAPL2, MAP7D1, ACTR10, CPE, APLP1, NSMF, H2AZ1, COXFA4, NUP210L, DMTN,
HSPA5, VDAC2, NPM1, GDI1, KIF5B, NISCH, MYO1D, BNIP3L, ZMIZ1, RPL18A, GLRX5, SPCS1, FXYD7, HSPH1, TMBIM6, UBC, NDUFB2, CS, NAP1L3, SIRT2, USP48, COX4I1, NDUFV2, RPL36AL, SCRG1,
ADD1, ATXN10, H3-3B, PSMD4, UQCRQ, MRFAP1, RAB40B, RPS19, TIMM8B, BAALC, DDX1, TCEAL6, SCOC, NDRG2, CELF2, DNAJA1, KLC1, PAGE3, LZTS1, ZCCHC24, UGP2, ARL8B, DKK3, SULT4A1, BAIAP2,
SPTBN1, MAN2A2, ARF3, UCHL1, MYL6, ZFAND5, NONO, SV2B, BPHL, RTN4, ANK3, RPL35, UFC1, ELMO1, HSP90AB1, BASP1, EVL, PMP2, AARS2, SPTAN1, LRCH4, SLC25A3, FAM171A1, CCT3, NDUFAB1,
TSPYL1, CSRP1, MXI1, STXBP1, CFB, EML6, SERF1A, FAM133A, SPOCK1, UNC13C, RPL6, NDFIP1, ZC3H11A, VDAC3, WDR82, RPS9, HNRNPK, ERP29, RPL5, AP2A1, NDUFB8, CNDP2, ENO2, SCAND3, PNMA1,
DPYSL2, RPS29, CHGA, MRPL52, SYNGR3, ASNS, MGST3, SRP9, ATP5PO, ATP5F1D, INPP5F, GLO1, SCG2, BMERB1, UQCR10, TCEAL4, PIP4K2A, MAPT, RPS15A, TIMM22, ATP2A2, PHB2, EIF1, MAP1LC3B, CCT4,
RPS21, PURA, GRINA, YPEL5, RTN1, RPS28, SNN, TNPO2, MYL6B, RPL27A, GPX4, EIF3K, STARD7, PSMB7, TBCA, CAMK2N2, PLP1, RPS11, RGS4, TMEM130, OAZ1, RIPK2, TSC1, RPLP0, SLC25A18,
RPS5, ABHD17A, NDRG4, MAP4, PTPRZ1, COX8A, COX5A, TUBA4A, ZNF91, MGLL, GANAB, NDRG1, GLUL, SHTN1, PPP2CB, MACF1, EPS15, RSPH10B, GABARAP, NDUFC1, NSG2, PLPP3, PNMA2, SYT1, CLSTN1,
NEFH, OSBPL1A, ATP6V0C, ALDH2, SPATA9, S100A13, RACK1, DDOST, RAB3A, VTA1, DYNLRB1, EEF2, TSC22D1, RAB6A, RPLP1, NDUFA1, RPL9, RPS27A, PIK3R1, MYL12B, HAGH, UBA1, MTCH1, CDIPT, NPPC,
RPL37A, MORF4L2, SERINC1, SNX10, NTRK2, HSPA2, MAP1B, LDHA, RPL38, DDAH1, MAST3, DDX5, RGS5, TAC4, ARPP19, LRRC47, ADD3, UQCRH, ENO1, FAM3C, PCSK1N, DDX55, DNAAF3, TPT1, ATF4,
CYCS, TAGLN3, PSMD2, CD81, CALM1, PLCD1, ZNF786, ITPK1, NDUFB4, YWHAB, AP2M1, TMEM59L, RPS25, RPS15, SET, AKR1B1, TM2D3, PARK7, EIF4A2, NFE2L1, NEDD8, MYO18B, RTN3, UBB, UQCRFS1,
GABBR1, CAMK2G, PPP2R2C, ZCRB1, PRKAR1A, RAB6C, PRICKLE4, ARL6IP5, FAU, NUCKS1, RIMS3, COX5B, FKBP1C, GGACT, PTP4A2, TOMM7, AK5, VPS52, LZTS3, TMEM54, FKBP2, SNCA, ATP6AP1, PFN2, B4GAT1,
PREPL, HSPA1A, CXXC1, NME7, NDUFB9, CYFIP2, TET3, PRKACB, NDUFC2, FAM107A, DNAJC6, ANAPC11, DDX24, ATP5MJ, COX6A1, HAX1, ABAT, DDX17, RPS13, NDUFA12, ENC1, ATP6AP2, GTF2I, OLA1, GNAQ,
TSPAN13, RPS26, RPS8, RHOA, SNAP91, ATP5F1A, SLC6A17, HINT1, MAGED1, NME2, VAMP2, EHD3, NDRG3, NARS1, GAP43, SERPINI1, YWHAE, PGRMC1, YWHAH, RPL4, SLC25A6, TEX35, ATP5PD, DSTN, GRTP1,
CST3, GSTP1, CBX6, RPL36A, OMG, GPM6A, NPTX1, S100A9, TMA7, ATP5MC3, SPARCL1, SH3GL2, COX7A2L, RPLP2, NDUFS2, EIF4B, CNBP, PAQR6, DDX39B, RPS18, RPH3A, KMT2E, TACC1, TUBB4A, MORF4L1,
CAPNS1, PLCD3, SELENOW, POGZ, TTC3, ZNF75A, PEG3, NEFM, KIF23, CSNK2B, FARSB, RAN, GABBR2, SCRN1, ATP6V0D1, PGAM4, DNAJC5, ATP1A2, RPS3A, ATP6V1G2, SEPTIN7, EIF4H, AARS1, AGAP3, BEX4,
PCP4, TFPT, WSB2, ECHS1, LUC7L3, ANXA6, ZNF365, DYNC1H1, BCAS1
